Signature: StemCell_Davicioni06_534genes
Species: Homo sapiens
Database: GeneSigDB
Description: Supplementary Table S2. Meta-clustering derived gene list from primary tumor analysis.
Tissue: Stem Cell
Study organism: Human
Platform: affy_U133A
Source paper: PMID 16849537, SuppTable21

Genes (514):
OBSL1, EMC9, NHLH1, MYF5, CPD, HOXA10, DIO2, GADD45G, DIXDC1, GGNBP2, CHST8, ARHGAP26, PLPP3, STEAP1, NCOA2, PPP3CA, ARHGEF2, MET, SLC9A6, CLIP1, KCTD12, TTC19, TNFAIP1, BRINP1, VIPR2,
DAG1, TRIP10, TRPV1, AC012621.2, PKP4, OCA2, AMZ2, RGL1, MMUT, WLS, CDH3, PRRC2B, EIF1AX, DAPK1, MYO1E, DHFR, RRAGA, ISLR, CRIP2, SPIN2A, PDZRN3, NNAT, MICAL1, COBL, EPHB3,
GREM1, TBCA, DLC1, EYA2, GMPPA, DZIP3, BOP1, DNASE1L1, ZIM2, ASCC3, EHD1, JAKMIP2, FBXL5, ELMO1, OLFML3, WSCD1, RBPJ, CLCN3, CUL3, SEMA5A, GALNT2, FOXF1, ARHGEF4, TMEM120B, ADA,
C1orf54, ENO3, PLPP1, RAB28, CITED1, CAAP1, UBR2, MAN1C1, PBK, HOXC10, NET1, PLAG1, AMPD2, MORC4, RANGRF, DRC9, EVA1B, PSME1, MYO18A, PTPRF, KAZN, PAX2, DUSP4, CDH13, ZFP36L2,
FABP5P11, SOS2, TEFM, ITM2C, LAMA2, GOT2, AC007182.1, CDC14B, TRIB2, RP11-35N6.1, TEX14, MINDY2, PRAME, OLFML2B, BCL11A, PIMREG, LRRFIP2, CEP104, CDYL, CDK14, BMP5, TRIP6, RYR3, JARID2, CTBP2,
SNCAIP, CD248, EXT1, MLH3, FGFR4, MYOD1, ROGDI, SH3BP5, OLFML1, NMRK1, TSPAN9, EGFR, HOXC11, ADK, CCDC25, CAPN6, RGS17, KCND3, FRMPD1, MYOG, CCND1, ITM2A, RNF111, SLC27A6, PLK2,
SLC52A2, TOPORS, EMILIN1, SLC30A9, MED13L, ARHGAP6, CSRNP2, ADRA2A, SYN2, KIF1B, ASRGL1, DTWD1, NPEPPS, EPHB4, TMEM131L, SCAMP1, ZNF43, KDM4C, ABAT, PSD3, NPC1, TRIM37, ZNF248, ARPP19, FZD4,
TSPYL4, CDK2AP1, OLIG2, PGBD5, TMEM47, NOAZFP, TBCD, ARHGEF40, EDN3, THUMPD1, KANK1, PSMB2, COQ9, RP1-99E18.2, NRCAM, SGMS1, PEBP1, FNDC3B, ASAP3, TSKU, LPAR1, TRAPPC9, IL4R, LINC00588, COL18A1,
NTRK3, ERP44, ISCA1, BCL2L13, PIGN, ARL3, GSTM1, TRIM36, KHNYN, NBN, GNB1, RAP1GAP2, TRIL, PTN, MAP1LC3B, MAPKAPK3, TSSC4, CELA2B, BMP1, GULP1, OPLAH, DLGAP2, PTP4A3, PTBP2, PTPRD,
PAFAH1B1, NRN1, AKIP1, MYB, TSTD2, PTGER4, COG2, GCA, SAMD4A, SUN2, CSRNP3, TAGLN3, CYB561, KLF7, AGTPBP1, SLC1A3, TOM1L1, SPATS2L, PGRMC1, DOCK9, PRMT2, TFAP2A, DET1, ENDOG, SATB2,
MMP2, MYLIP, FBLN1, BST2, DDR1, IGF2BP2, CNNM4, CDC42EP4, CRMP1, RGS10, AP5M1, SMPDL3A, NYNRIN, LIPG, WARS1, POPDC3, RAPGEF4, SNAI1, BBIP1, GMIP, CNR1, SDC1, SLC39A14, GAS2, PAX5,
RNGTT, ACYP1, ACOT9, USP12, CPM, ARHGAP25, FKBP11, ANKS1A, PARP1, WNT11, EFHD2, SOBP, CRTAP, ALK, MARCHF3, SGPL1, PTH1R, GNE, DOK1, KAZALD1, PCSK6, SORBS3, CRABP2, EFEMP2, ZBTB18,
FZD7, ADGRL1, SLC46A3, PAK3, NNT, MEOX1, TP63, ADGRE5, DUSP7, TFAP2B, EIF4EBP1, HIF3A, CYP26B1, CHMP7, CLASP2, TFF3, TMEM45A, RBMS3, C14orf132, CREB3L1, CDS2, ADRA2C, PRR16, NUAK1, CHRNB3,
TXNIP, CD47, QDPR, GPAA1, CHD7, FBXO9, FRY, DCX, BMP4, SRSF4, AKT3, ERBB2, FAN1, NOTCH1, ASS1, RBM8A, HEY1, PCNT, DST, NKAIN1, RIPOR2, HCCS, IFT81, ANK2, HSBP1,
ACOT7, AC124309.1, ZNF16, FGFR2, MIR601, NUDT11, PIPOX, TNFRSF1A, DLK2, SLC43A3, ZIC1, LMO4, MNAT1, ECHS1, ANKRD17, ASTN2, RAB32, PRKX, MYCN, TPBG, IER2, MEGF9, RNF11, PCMT1, STX7,
SOSTDC1, RRAGD, RHBDF1, PMP22, PODXL, SYNCRIP, RASSF4, NLGN4X, PLBD1, HOXC6, INPP4B, LTBP4, LY6E, MTMR4, MAMLD1, TBC1D9, GFUS, CCNH, ABCG1, LHX6, FTO, MAGI2, SLC1A5, TULP4, COL5A2,
ADGRA2, EEF1D, PDGFRL, MSRB1, BLCAP, DIPK1A, SEL1L3, POR, MAPK6, MREG, GAREM1, CDC42EP3, AKTIP, ZNF91, MXRA7, STC2, SPINT2, COLEC12, MGAT1, PARVA, GOSR1, CTDSPL, SCARA3, HPRT1, ZCCHC14,
P3H3, SLC38A1, NF1, GLT8D2, KATNIP, PAIP1, COX7A1, RHOG, PIAS1, SIGIRR, PPM1H, HDAC5, NCOA1, NRXN2, DENND2A, HSF2, RNF38, LPAR2, CACNA1G, TRPS1, TSPAN3, SH3GLB1, TEX2, SMCO4, HERC2,
ADAM10, FAT4, MFAP4, WWOX, SHOC2, GYPC, SYNE2, KCNN3, OAT, GADD45A, ERI2, TOX3, NR0B1, MFAP2, FAM110B, GPC4, ACO1, RRBP1, FOXO1, NAV3, MDC1, B3GAT1, ELOVL2, CAMSAP1, SLC39A4,
CEP68, POLG2, DNMBP, ERF, RP11-492E3.1, PITRM1, EXOSC4, TMEM260, HMGA2, SERPINH1, SMARCA5, EMP3, WASHC3, HMGN4, COQ8A, NELL1, SEMA3B, P3H4, NRTN, TSC22D2, PTPN13, FBN2, RNF5P1, FRYL, FHIP2B,
ZFHX4, CLCN5, SLC24A3, APLP2, PVALB, BMERB1, S1PR1, DISC1, PRKAR2B, SESN1, POU4F1, NIBAN1, TLK2, REEP4
